GO term: negative regulation of HRI-mediated signaling
Species: Mus musculus
Database: Gene Ontology annotations
Description: Any process that stops, prevents, or reduces the frequency, rate or extent of HRI-mediated signaling.
Identifier: GO:0141191
Parent terms: is a biological regulation
Aspect: biological process
Evidence codes: IEA electronic annotation; ISO sequence orthology; ISS sequence or structural similarity

Genes annotated directly (2):
- Ubr4 (ubiquitin protein ligase E3 component n-recognin 4): involved in, ISS; IEA; ISO
- Kcmf1 (potassium channel modulatory factor 1): involved in, ISS; IEA; ISO
